TLR4 Signaling and Tolerance
Homo sapiens, miEAA, miRPathDB WikiPathways mature

microRNAs (14):
- hsa-miR-155-5p
- hsa-miR-199a-5p
- hsa-miR-146a-5p
- hsa-miR-451a
- hsa-miR-15a-5p
- hsa-miR-21-5p
- hsa-miR-3178
- hsa-miR-223-3p
- hsa-miR-452-5p
- hsa-miR-34a-5p
- hsa-miR-203a-3p
- hsa-miR-155-3p
- hsa-miR-146b-5p
- hsa-miR-138-5p
